Compound: nabumetone
Species: Homo sapiens
Database: DSigDB
Evidence: approved drug, PubChem bioassay activity

Targets (12):
- SLC6A2 (solute carrier family 6 member 2): IC50 1.868 uM
- NR0B1 (nuclear receptor subfamily 0 group B member 1)
- CYP1A2 (cytochrome P450 family 1 subfamily A member 2): IC50 5.0 uM
- PTGS2 (prostaglandin-endoperoxide synthase 2)
- ATAD5 (ATPase family AAA domain containing 5): Potency 4.522 uM; ATAD5 Potency (uM) 4.69893 uM
- NR5A1 (nuclear receptor subfamily 5 group A member 1)
- NFE2L2 (NFE2 like bZIP transcription factor 2): Ratio Potency (uM) 24.6358 uM
- AHR (aryl hydrocarbon receptor): Potency 3.2013 uM
- RAPGEF4 (Rap guanine nucleotide exchange factor 4): Potency 28.1838 uM
- MAOA (monoamine oxidase A): IC50 0.998 uM
- SMN2 (survival of motor neuron 2, centromeric): Potency 11.2202 uM; Potency 12.5893 uM
- ESR1 (estrogen receptor 1): Potency 1.2745 uM
